Progressive Familial Intrahepatic Cholestasis 13
Homo sapiens, Rat Genome Database disease ontology annotations

An autosomal recessive ciliopathy characterized by onset of progressive liver dysfunction due to intrahepatic and biliary cholestasis. Caused by homozygous mutation in the PSKH1 gene in chromosome 16q22.

Identifier: DOID:9009191
Synonyms: Maddirevula-Shagrani-Ji syndrome; PFIC13
Parent terms: is a progressive familial intrahepatic cholestasis
Evidence codes: IAGP association of genotype and phenotype

Genes annotated directly (1):
- PSKH1 (protein serine kinase H1): IAGP from ClinVar; IAGP from OMIM; IAGP from ClinVar PMID:25741868
